# spinocerebellar ataxia 45

Organism: Mus musculus
Source: Alliance of Genome Resources disease annotations
Evidence codes: IEA electronic annotation

An autosomal dominant cerebellar ataxia that has material basis in heterozygous mutation in the FAT2 gene on chromosome 5q33.

Associated genes (1):
- Fat2 (FAT atypical cadherin 2): implicated via orthology, IEA based on FAT2 (Hsa)

Identifier: DOID:0080287
Synonyms: FAT2-RELATED CONDITION; SCA45; spinocerebellar ataxia type 45
Parent terms: is a autosomal dominant cerebellar ataxia
